Disease: 46,XY sex reversal 10
Species: Rattus norvegicus
Database: Alliance of Genome Resources disease annotations
Description: A 46 XY sex reversal characterized by an XY karyotype, phenotypically female genitalia and failure to develop secondary sexual characteristics at puberty including menstruation that has material basis in heterozygous deletion of a region upstream of the SOX9 gene on chromosome 17q24.
Identifier: DOID:0111775
Synonyms: chromosome 17q24 deletion syndrome; SRXY10
Parent terms: is a autosomal dominant disease; is a chromosomal deletion syndrome; is a 46,XY complete gonadal dysgenesis
Evidence codes: IEA electronic annotation

Associated genes (1):
- Sox9 (SRY-box transcription factor 9): implicated via orthology, IEA based on SOX9 (Hsa)
